Organism: Rattus norvegicus
Source: Rat Genome Database disease ontology annotations
Evidence codes: ISO sequence orthology

Genes annotated directly (7):
- Stat4 (signal transducer and activator of transcription 4): ISO from CTD PMID:27444301
- Gstm1 (glutathione S-transferase mu 1): ISO from CTD PMID:16537716
- mt-Nd6 (NADH dehydrogenase 6, mitochondrial): ISO from CTD PMID:20130021
- Gstt1 (glutathione S-transferase theta 1): ISO from CTD PMID:31569996
- Trpc6 (transient receptor potential cation channel, subfamily C, member 6): ISO from CTD PMID:20130021
- Csf3 (colony stimulating factor 3): ISO from CTD PMID:20026017
- Tspan12 (tetraspanin 12): ISO from CTD PMID:20130021

Further genes annotated to more specific terms (191):
Abat, Abcb1a, Ace, Ada, Adam17, Adh1c, Adipoq, Adora1, Adora2a, Ager, Akt1, Alad, Aldh2, Alox5, Apex1, Arhgef5, Asap1, Atf3, Atm, Bap1, Batf2, Btnl2, C3, C6, Cacna1c,
Cat, Cbs, Ccl1, Ccl19, Ccl2, Ccl22, Ccl4, Ccl5, Ccr2, Ccr5, Cd14, Cd163, Cd1d1, Cd209c, Cd209d, Cd274, Cd36, Cd40lg, Cd86, Cd8a, Cebpb, Chd4, Chek2, Chit1, Ciita,
Cish, Clec4m, Coro1a, Crp, Cxcl10, Cxcl2, Cxcl6, Cxcl9, Cyp17a1, Cyp27b1, Cyp2b3, Cyp2c6, Ddit3, Dusp14, Egf, Egfr, Ercc1, Ercc4, Ercc5, Ereg, Esr1, Fcer1g, Fcgr1a, Foxp3, Gatad2a,
Gbe1, Gbp5, Gc, Gpa33, Gpx1, Gzma, Has1, Havcr2, Hp, Ido1, Ifng, Ifngr1, Ifngr2, Il10, Il12rb1, Il13, Il15, Il17a, Il17f, Il18, Il1a, Il1b, Il1rl1, Il1rn, Il22,
Il23a, Il23r, Il27, Il27ra, Il33, Il4, Il4r, Il6, Il6r, Irak1, Irak3, Irf1, Irgm, Itih4, Jak2, Jun, Kcnj8, Kir3dl1, Kit, Klrk1, Lcn2, Lta, Mad1l1, Marco, Mbd4,
Mbl2, Mecom, Mif, Mir30a, Mmp3, Mmp7, Mmp8, Mmp9, Msh6, Msln, Mt2, Myo18b, Nat2, Nfe2l2, Nfkbia, Nod2, Nos2, Nrg1, Ogg1, Pdcd1, Pdcd1lg2, Pik3cg, Plaur, Pon1, Ppp3cc,
Ptgdr2, Ptpn22, Rad51, Ripk3, Rora, Rorc, RT1-Ba, RT1-Bb, RT1-CE15, RT1-CE16, RT1-Db1, RT1-Hb-ps1, Sftpa1, Slc11a1, Slc6a3, Smarca4, Smarcb1, Sod1, Sp110, Spp1, Stat1, Sting1, Tap1, Tap2, Tert,
Tgfa, Tirap, Tlr1, Tlr10, Tlr2, Tlr4, Tlr6, Tlr8, Tlr9, Tnc, Tnf, Tnfrsf1b, Tnfsf8, Trem1, Vdr, Xrcc3

Disease: Disease Susceptibility
A constitution or condition of the body which makes the tissues react in special ways to certain extrinsic stimuli and thus tends to make the individual more than usually susceptible to certain diseases.
Identifier: DOID:9002174
Synonyms: Diathesis; Disease Susceptibilities
Parent terms: is a Disease Attributes
Child terms with annotated genes: tuberculosis (148); Genetic Predisposition to Disease (51); C6 Deficiency, Subtotal (1)
